MCM8-MCM9 complex
Homo sapiens, Gene Ontology annotations

A hexameric protein complex composed of MCM8 and MCM9 and involved in homologous recombination repair following DNA interstrand cross-links.

Identifier: GO:0097362
Parent terms: is a MCM complex
Aspect: cellular component
Evidence codes: IDA direct assay; IEA electronic annotation; IPI physical interaction

Genes annotated directly (2):
- MCM8 (minichromosome maintenance 8 homologous recombination repair factor): part of, IDA PMID:22771115; IDA PMID:23401855; IDA PMID:26215093; IDA PMID:26300262; 2 more
- MCM9 (minichromosome maintenance 9 homologous recombination repair factor): part of, IDA PMID:22771115; IDA PMID:23401855; IDA PMID:26215093; IDA PMID:26300262; 2 more
